# negative regulation of translational elongation

Organism: Caenorhabditis elegans
Source: Gene Ontology annotations
Aspect: biological process
Evidence codes: IEA electronic annotation

Any process that stops, prevents, or reduces the frequency, rate or extent of translational elongation.

Genes annotated directly (1):
- ZK512.4 (Signal recognition particle 9 kDa protein): involved in, IEA

Further genes annotated to more specific terms (1):
rack-1

Identifier: GO:0045900
Synonyms: down regulation of translational elongation; down-regulation of translational elongation; downregulation of translational elongation
Parent terms: is a regulation of translational elongation; is a negative regulation of translation
Regulates: negatively regulates translational elongation
Child terms with annotated genes: negative regulation of translational frameshifting (1)
